# 1,6,7,8,9,11a,12,13,14,14a-Decahydro-1,13-dihydroxy-6-methyl-4H-cyclopent [f]oxacyclotridecin-4-one CTD 00007351

Organism: Homo sapiens
Source: Enrichr library DSigDB
Set type: genes related to a drug: targets, kinase assay hits, perturbation signatures and literature links
Resource: http://tanlab.ucdenver.edu/DSigDB/DSigDBv1.0/

Genes (39):
ATF4, ATP7A, ATP7B, CASP2, CASP3, CFTR, CSF2, CYP1B1, DDIT3, EIF2AK3, EPAS1, GMNN, HIF1A, HSPA5, IDH1, IL1B, IL6, MDM2, MDM4, MITF, NCOA3, NFE2L1, NFE2L2, NR0B1, NR2E3,
NR2F2, NR5A1, NR5A2, OPRD1, OPRM1, PAX8, PRNP, SMAD3, TDP1, TNFRSF10A, TNFRSF10B, TNFSF10, VEGFA, XBP1
